Organism: Danio rerio
Source: FishEnrichr library Phenotype GeneRIF Predicted zscore
Set type: genes predicted for the term from their co-expression with genes already linked to it

Genes (120):
- ccnd1 (cyclin D1)
- fbl (fibrillarin rRNA 2'-O-methyltransferase)
- grhl3 (grainyhead like transcription factor 3)
- cyp26a1 (cytochrome P450 family 26 subfamily A member 1)
- pnn (pinin, desmosome associated protein)
- nipblb (NIPBL cohesin loading factor b)
- crabp2b (cellular retinoic acid binding protein 2, b)
- ctcf (CCCTC-binding factor (zinc finger protein))
- foxa3 (forkhead box A3)
- ddx27 (DEAD-box helicase 27)
- id1 (inhibitor of DNA binding 1, HLH protein)
- stm (starmaker)
- ddx46 (DEAD-box helicase 46)
- pes1 (pescadillo ribosomal biogenesis factor 1)
- wnt8a (wingless-type MMTV integration site family, member 8a)
- eve1 (even-skipped-like1)
- lama1 (laminin subunit alpha 1)
- etv5b (ETS variant transcription factor 5b)
- tbxta (T-box transcription factor Ta)
- nog1 (noggin 1)
- gata6 (GATA binding protein 6)
- noto (notochord homeobox)
- elavl1a (ELAV like RNA binding protein 1a)
- gsc (goosecoid)
- irx7 (iroquois homeobox 7)
- hes3 (hes family bHLH transcription factor 3)
- efnb2b (ephrin B2b)
- snw1 (SNW domain containing 1)
- ctnnb2 (catenin, beta 2)
- bms1 (BMS1 ribosome biogenesis factor)
- hcfc1a (host cell factor C1a)
- smo (smoothened, frizzled class receptor)
- vrtn (vertebrae development associated)
- rad21a (RAD21 cohesin complex component a)
- gpc4 (glypican 4)
- vgll4l (vestigial like 4 like)
- snai1a (snail family zinc finger 1a)
- cdt1 (chromatin licensing and DNA replication factor 1)
- sall4 (spalt-like transcription factor 4)
- bmp2b (bone morphogenetic protein 2b)
- cers2b (ceramide synthase 2b)
- metap2b (methionyl aminopeptidase 2b)
- dvl2 (dishevelled segment polarity protein 2)
- has2 (hyaluronan synthase 2)
- etv4 (ETS variant transcription factor 4)
- akap12b (A-kinase anchoring protein 12b)
- ssrp1a (structure specific recognition protein 1a)
- actl6a (actin like 6A)
- ttk (ttk protein kinase)
- ruvbl2 (RuvB-like AAA ATPase 2)
- fzd7b (frizzled class receptor 7b)
- ybx1 (Y box binding protein 1)
- fgfr1a (fibroblast growth factor receptor 1a)
- cdx4 (caudal type homeobox 4)
- foxi1 (forkhead box i1)
- hdac1 (histone deacetylase 1)
- racgap1 (Rac GTPase activating protein 1)
- alcamb (activated leukocyte cell adhesion molecule b)
- eftud2 (elongation factor Tu GTP binding domain containing 2)
- sox32 (SRY-box transcription factor 32)
- dld (deltaD)
- prim1 (DNA primase subunit 1)
- sfrp1a (secreted frizzled-related protein 1a)
- mych (myelocytomatosis oncogene homolog)
- her5 (hairy-related 5)
- nop10 (NOP10 ribonucleoprotein homolog (yeast))
- foxd3 (forkhead box D3)
- fgf8a (fibroblast growth factor 8a)
- ryk (receptor like tyrosine kinase)
- dkc1 (dyskerin pseudouridine synthase 1)
- panx1a (pannexin 1a)
- apela (apelin receptor early endogenous ligand)
- rac1a (Rac family small GTPase 1a)
- her7 (hairy and enhancer of split related-7)
- ctnna1 (catenin alpha 1)
- dtl (denticleless E3 ubiquitin protein ligase adapter)
- wnt11 (wingless-type MMTV integration site family, member 11)
- lamb1a (laminin subunit beta 1a)
- snu13b (SNU13 homolog, small nuclear ribonucleoprotein b (U4/U6.U5))
- slc43a1a (solute carrier family 43 member 1a)
- sae1 (SUMO1 activating enzyme subunit 1)
- fzd7a (frizzled class receptor 7a)
- hspb1 (heat shock protein family B (small) member 1)
- tp53 (tumor protein p53)
- otx2a (orthodenticle homeobox 2a)
- acvr2ba (activin A receptor type 2Ba)
- med24 (mediator complex subunit 24)
- sox11b (SRY-box transcription factor 11b)
- cdc6 (cell division cycle 6 homolog (S. cerevisiae))
- uhrf1 (ubiquitin-like with PHD and ring finger domains 1)
- cdc25b (cell division cycle 25B)
- ncaph (non-SMC condensin I complex, subunit H)
- smarcc1a (SWI/SNF related BAF chromatin remodeling complex subunit C1a)
- fgf3 (fibroblast growth factor 3)
- esco2 (establishment of sister chromatid cohesion N-acetyltransferase 2)
- myf5 (myogenic factor 5)
- ddx39ab (DExD-box helicase 39Ab)
- gbx1 (gastrulation brain homeobox 1)
- smad5 (SMAD family member 5)
- hes6 (hes family bHLH transcription factor 6)
- nanog (nanog homeobox)
- vangl2 (VANGL planar cell polarity protein 2)
- arf1 (ARF GTPase 1)
- ezh2 (enhancer of zeste 2 polycomb repressive complex 2 subunit)
- tdgf1 (teratocarcinoma-derived growth factor 1)
- gspt1l (G1 to S phase transition 1, like)
- vox (ventral homeobox)
- dhx16 (DEAH-box helicase 16)
- lft2 (lefty2)
- ror2 (receptor tyrosine kinase-like orphan receptor 2)
- tbx16 (T-box transcription factor 16)
- gar1 (GAR1 ribonucleoprotein)
- nucleolin (nucleolin multifunctional protein)
- her1 (hairy-related 1)
- smarca4a (SWI/SNF related BAF chromatin remodeling complex subunit ATPase 4a)
- lft1 (lefty1)
- asb11 (ankyrin repeat and SOCS box containing 11)
- chd7 (chromodomain helicase DNA binding protein 7)
- rarab (retinoic acid receptor, alpha b)
- rbmx (RNA binding motif protein X-linked)

Gene set: neural plate morphogenesis
